Organism: Homo sapiens
Source: Rat Genome Database disease ontology annotations
Further genes annotated only to more specific terms: 6691
Evidence codes: EXP inferred from experiment; IAGP association of genotype and phenotype; IDA direct assay; IEP expression pattern; ISO sequence orthology; TAS traceable author statement

Genes annotated directly (69):
- SDHB (succinate dehydrogenase complex iron sulfur subunit B): IAGP from ClinVar PMID:19261679
- RANBP1 (RAN binding protein 1): EXP from CTD PMID:28321044
- ITGB2 (integrin subunit beta 2): ISO PMID:11907109
- SLC22A1 (solute carrier family 22 member 1): ISO PMID:23228442
- SLC22A3 (solute carrier family 22 member 3): ISO PMID:23228442
- ABCB1 (ATP binding cassette subfamily B member 1): EXP from CTD PMID:22311042
- TOP2A (DNA topoisomerase II alpha): disease progression, IEP PMID:19539329
- PLAU (plasminogen activator, urokinase): IEP PMID:18336603
- HLTF (helicase like transcription factor): EXP from CTD PMID:16762066
- RASSF5 (Ras association domain family member 5): EXP from CTD PMID:25217643
- HAMP (hepcidin antimicrobial peptide): EXP from CTD PMID:28321044
- TIMP3 (TIMP metallopeptidase inhibitor 3): IDA PMID:15217927
- CDKN1B (cyclin dependent kinase inhibitor 1B): EXP from CTD PMID:21693435
- KYAT1 (kynurenine aminotransferase 1): EXP from CTD PMID:20663906
- ENO2 (enolase 2): IEP PMID:18459456
- KRAS (KRas proto-oncogene, GTPase): ISO PMID:9020896
- FIGNL1 (fidgetin like 1): EXP from CTD PMID:28321044
- CHEK2 (checkpoint kinase 2): onset, ISO PMID:22411272
- BRAF (B-Raf proto-oncogene, serine/threonine kinase): EXP from CTD PMID:21813464
- TSC2 (TSC complex subunit 2): EXP from CTD PMID:11170505
- AXL (AXL receptor tyrosine kinase): EXP from CTD PMID:25551830
- SOD2 (superoxide dismutase 2): EXP from CTD PMID:25279216
- PTGS2 (prostaglandin-endoperoxide synthase 2): EXP from CTD PMID:12664575
- CDKN2A (cyclin dependent kinase inhibitor 2A): IAGP PMID:11037653; IEP PMID:17369505
- MMP1 (matrix metallopeptidase 1): IAGP PMID:19843588
- IL32 (interleukin 32): EXP from CTD PMID:25279216
- ATP7B (ATPase copper transporting beta): EXP from CTD PMID:11509115
- TNFRSF10A (TNF receptor superfamily member 10a): IEP PMID:10693703
- SLC22A2 (solute carrier family 22 member 2): ISO PMID:23228442
- EIF4EBP1 (eukaryotic translation initiation factor 4E binding protein 1): EXP from CTD PMID:21813464
- CAPN3 (calpain 3): IAGP from ClinVar PMID:15221789
- GSTM1 (glutathione S-transferase mu 1): susceptibility, IAGP PMID:17617661
- ESCO2 (establishment of sister chromatid cohesion N-acetyltransferase 2): EXP from CTD PMID:28321044
- AKT1 (AKT serine/threonine kinase 1): IEP PMID:17646270
- KDR (kinase insert domain receptor): ISO PMID:12036917
- DYNC1H1 (dynein cytoplasmic 1 heavy chain 1): IAGP from ClinVar PMID:28492532
- FLCN (folliculin): IAGP from ClinVar; IAGP from ClinVar PMID:12204536; IAGP from ClinVar PMID:15852235; 1 more
- DNM3 (dynamin 3): EXP from CTD PMID:28321044
- TNFRSF9 (TNF receptor superfamily member 9): EXP from CTD PMID:25279216
- RAF1 (Raf-1 proto-oncogene, serine/threonine kinase): EXP from CTD PMID:21813464
- TPH1 (tryptophan hydroxylase 1): EXP from CTD PMID:28321044
- VANGL2 (VANGL planar cell polarity protein 2): IEP PMID:12011999
- SLC5A5 (solute carrier family 5 member 5): EXP from CTD PMID:12489024
- SMARCA4 (SWI/SNF related BAF chromatin remodeling complex subunit ATPase 4): IAGP from ClinVar PMID:25741868
- TPT1 (tumor protein, translationally-controlled 1): EXP from CTD PMID:28321044
- MAPK1 (mitogen-activated protein kinase 1): EXP from CTD PMID:21813464
- BARD1 (BRCA1 associated RING domain 1): IAGP from ClinVar PMID:25085752
- VHL (von Hippel-Lindau tumor suppressor): EXP from CTD PMID:11880179; ISO PMID:11880179
- TSC1 (TSC complex subunit 1): ISO PMID:11438694
- BAP1 (BRCA1 associated deubiquitinase 1): EXP from CTD PMID:26719535
- CYP1A1 (cytochrome P450 family 1 subfamily A member 1): EXP from CTD PMID:15003126
- ICAM1 (intercellular adhesion molecule 1): IEP PMID:7686390
- HPGDS (hematopoietic prostaglandin D synthase): EXP from CTD PMID:28321044
- BCOR (BCL6 corepressor): EXP from CTD PMID:26098867
- UBE2T (ubiquitin conjugating enzyme E2 T): EXP from CTD PMID:28321044
- ERBB2 (erb-b2 receptor tyrosine kinase 2): IDA PMID:16771730
- MAPK3 (mitogen-activated protein kinase 3): EXP from CTD PMID:21813464
- NDRG1 (N-myc downstream regulated 1): EXP from CTD PMID:15341671
- GSTT1 (glutathione S-transferase theta 1): EXP from CTD PMID:20663906 | susceptibility, IAGP PMID:17617661
- FLT1 (fms related receptor tyrosine kinase 1): severity, IEP PMID:11448916
- BIRC5 (baculoviral IAP repeat containing 5): disease progression, IEP PMID:11150435
- RASSF1 (Ras association domain family member 1): TAS PMID:17325427
- CCND1 (cyclin D1): EXP from CTD PMID:21693435
- AURKA (aurora kinase A): EXP from CTD PMID:18497064
- IL2 (interleukin 2): EXP from CTD PMID:17105418
- ASMTL-AS1 (ASMTL antisense RNA 1): EXP from CTD PMID:37300450
- MET (MET proto-oncogene, receptor tyrosine kinase): IAGP PMID:9140397
- MITF (melanocyte inducing transcription factor): IAGP from ClinVar PMID:10578055
- TNFSF10 (TNF superfamily member 10): EXP from CTD PMID:16985049

Disease: Kidney Neoplasms
Tumors or cancers of the KIDNEY.
Identifier: DOID:9002265
Synonyms: Kidney Neoplasm; renal neoplasm; renal neoplasms
Parent terms: is a kidney disease; is a Urologic Neoplasms
Child terms with annotated genes: kidney cancer (6743); kidney benign neoplasm (5)
